# Ganglioside GD1a (d18:1/22:0)

Organism: Homo sapiens
Source: Harmonizome dataset HMDB Metabolites of Enzymes
Set type: metabolite
Association: protein-metabolite associations by manual literature curation
Measurement: association by literature curation

Genes (39):
B3GALT5, B3GNT5, CD1A, CD1B, CD1C, CD1D, CD1E, CPTP, GBA2, GBGT1, GLTP, GLTPD2, GM2A, GPAA1, LBP, NPC2, PIGA, PIGB, PIGC, PIGF, PIGG, PIGH, PIGK, PIGL, PIGM,
PIGN, PIGO, PIGP, PIGQ, PIGS, PIGT, PIGU, PIGV, PIGW, PIGX, PIGY, PIGZ, PLEKHA8, PLEKHA8P1

Link: http://www.hmdb.ca/metabolites/HMDB11799
